# Dermal Fibrosis

Organism: Rattus norvegicus
Source: Rat Genome Database disease ontology annotations
Evidence codes: ISO sequence orthology

A pathological condition where fibrous connective tissue invades the skin, usually as a consequence of inflammation or other injury.

Genes annotated directly (3):
- Cav1 (caveolin 1): ISO PMID:18759267
- Serpine1 (serpin family E member 1): treatment, ISO PMID:26414805
- Stat4 (signal transducer and activator of transcription 4): ISO PMID:21360510

Identifier: DOID:9004874
Parent terms: is a skin disease; is a Fibrosis
